# decreased nucleosome occupancy at highly transcribed RNA polymerase II genes

Organism: Schizosaccharomyces pombe
Source: PomBase single-locus phenotype annotations

A cellular process phenotype observed in the vegetative growth phase of the life cycle in which nucleosome occupancy is lower than normal in chromatin regions where RNA polymerase II actively transcribes genes. Nucleosome occupancy measures the tendency for DNA in a given region to be packaged into nucleosomes.

Genes whose perturbation gives this phenotype (1):
- top1 (DNA topoisomerase I): top1delta (deletion, Other) PMID:37956308

Identifier: FYPO:0005951
Synonyms: decreased nucleosome occupancy at highly transcribed RNA polymerase II genes during vegetative growth; reduced nucleosome occupancy at highly transcribed RNA polymerase II genes
Parent terms: is a decreased nucleosome occupancy in euchromatin
